# negative regulation of reactive oxygen species biosynthetic process (GO:1903427)

Organism: Mus musculus
Source: miEAA, GO Annotations indirect mature

microRNAs (57):
- mmu-miR-10a-5p
- mmu-miR-10b-5p
- mmu-miR-1192
- mmu-miR-124-3p
- mmu-miR-129-5p
- mmu-miR-133a-3p
- mmu-miR-136-5p
- mmu-miR-138-5p
- mmu-miR-146b-5p
- mmu-miR-155-5p
- mmu-miR-17-5p
- mmu-miR-1895
- mmu-miR-195a-5p
- mmu-miR-1971
- mmu-miR-1981-5p
- mmu-miR-199a-5p
- mmu-miR-1a-3p
- mmu-miR-200a-3p
- mmu-miR-204-5p
- mmu-miR-20a-5p
- mmu-miR-217-5p
- mmu-miR-22-3p
- mmu-miR-24-3p
- mmu-miR-27a-5p
- mmu-miR-290a-5p
- mmu-miR-292a-5p
- mmu-miR-29b-3p
- mmu-miR-3064-3p
- mmu-miR-3082-5p
- mmu-miR-3090-3p
- mmu-miR-3097-3p
- mmu-miR-31-5p
- mmu-miR-3110-5p
- mmu-miR-339-5p
- mmu-miR-3473d
- mmu-miR-34a-5p
- mmu-miR-34b-5p
- mmu-miR-362-5p
- mmu-miR-467b-5p
- mmu-miR-467e-5p
- mmu-miR-467h
- mmu-miR-495-3p
- mmu-miR-509-5p
- mmu-miR-5113
- mmu-miR-5125
- mmu-miR-5135
- mmu-miR-539-5p
- mmu-miR-541-5p
- mmu-miR-544-5p
- mmu-miR-674-5p
- mmu-miR-687
- mmu-miR-706
- mmu-miR-717
- mmu-miR-758-3p
- mmu-miR-7b-5p
- mmu-miR-9-5p
- mmu-miR-96-3p
